# orotidine-5'-phosphate decarboxylase activity

Organism: Mus musculus
Source: Gene Ontology annotations
Aspect: molecular function
Evidence codes: IBA biological aspect of ancestor; IDA direct assay; IEA electronic annotation; ISO sequence orthology; ISS sequence or structural similarity

Catalysis of the reaction: H+ + orotidine 5'-phosphate = CO2 + UMP.

Genes annotated directly (1):
- Umps (uridine monophosphate synthetase): enables, IDA (part of 'de novo' UMP biosynthetic process) PMID:2419341; IDA (part of 'de novo' CTP biosynthetic process) PMID:2419341; IDA (part of UDP biosynthetic process) PMID:2419341; IDA PMID:3308878; 5 more

Identifier: GO:0004590
Parent terms: is a carboxy-lyase activity
